Organism: Homo sapiens
Source: miEAA, miRPathDB GO Biological process mature

microRNAs (2):
hsa-miR-19a-3p, hsa-miR-34a-5p

microRNA set: interleukin-8 biosynthetic process
